sarcomatous
Homo sapiens, Harmonizome dataset GeneRIF Biological Term Annotations

Set type: biological term
Association: gene-biological term associations from literature-supported statements describing functions of genes
Measurement: association by literature curation

Genes (10):
BCL2 BIRC5 CCNA2 CD99 CDKN2A HRAS PAX8 RB1 TNFRSF21 TP53
